# peroxisome localization

Organism: Dictyostelium discoideum
Source: Gene Ontology annotations
Aspect: biological process
Evidence codes: IMP mutant phenotype

Any process in which a peroxisome is transported to, and/or maintained in, a specific location. A peroxisome is a small membrane-bounded organelle that uses dioxygen (O2) to oxidize organic molecules.

Genes annotated directly (1):
- dymB (dynamin B): acts upstream of or within, IMP PMID:21086149

Identifier: GO:0060151
Synonyms: peroxisome localisation
Parent terms: is a organelle localization
